Transcription factor: BARX1 (BARX homeobox 1)
Species: Homo sapiens
Database: ChEA3 tissue library, upper GI
Content: genes co-expressed with the factor in samples of this tissue

Co-expressed genes (300):
COL11A1, RPS29P6, MEST, GCM2, NR2F1, RPA4, NXT1P1, SLC25A39P1, RPL9P31, CTD-3066C23.1, NDUFB4P1, POSTN, PAMR1, MYL12BP2, COL16A1, RP11-417L14.1, RP11-1042B17.2, ADAMTS7P4, PTX3, UQCRBP1, EEF1A1P36, DDO, EFCAB13, ZCCHC8, C14orf93,
YWHAZP6, KRTAP5-4, RP11-762H8.2, ID2, YY2, FZD2, GPR3, RP11-314A20.1, MAP10, RP11-40B20.1, MTND4P15, RP11-255B23.1, PFN4, TWIST2, CNTN6, CTD-2312P21.1, RPS27P23, CCDC68, PGBD1, NKX3-2, ADAMTS5, RP11-156G14.6, NOX3, DCN, AC118758.1,
PCDHB19P, NFIB, HOXB6, CCR10, RPL24P4, HOXA6, RPL32P26, DIAPH3, AC140076.1, RP11-781E19.1, ARFGAP2, RP11-644F5.17, BEND5, CCDC152, CTD-2528L19.3, AC009967.3, RPL37A, TCF21, AC008280.1, RP11-385D13.1, RP11-15E18.5, RPL7P31, B3GLCT, C6orf141, RCBTB2,
NLGN4X, DCAF7, DAQB-143M3.10, SCLT1, RBBP5, SNAI2, RP11-318A15.7, OSR1, ZNF503, GPR63, NUF2, SLIT2, CTSC, OTX2, C5orf22, RP11-218F4.2, GSTM5, HMGB1P5, CHKB-CPT1B, LATS1, AC009133.22, VWDE, RP11-457M11.6, CCN2, RPS15AP10,
EEF1GP2, RP11-20O24.1, CH17-296N19.1, RP11-91I11.1, ZP3, SRFBP1, ADAMTS3, CLEC11A, PPIAP11, TRPC1, TOMM22P5, RP4-800M22.1, DDR2, NR2F2, WDR88, AC019097.7, SMARCE1P2, IRF1, SIAH3, KIF4B, KLHL20, HOXA5, SHISA3, HOXB7, GAS2L3,
EMP3, RSL24D1, CCDC38, ADAM28, SETP12, NISCH, RPL13A, SEPTIN12, CCNB3, RBMX2P5, CATSPER2, HNRNPCP1, GALT, TENT5A, RPL23AP43, RPL36P4, CDH11, CCN1, MFAP4, SSR1, SLC22A7, NDUFAF8, RP4-800G7.2, SHISA7, DCAF5,
L3MBTL3, MARCKS, MAMSTR, UBE2S, COL14A1, KLF12, DNAJB4, SLC14A2, CENPA, TOB2, THG1L, CPLX3, CAMK2G, MDK, ZNF546, ABCG2, RPS15A, RP11-21G15.1, SEMA3D, RP11-113A11.1, CLEC12B, RP11-231C14.4, CEP135, HOXB5, NLGN1,
AC093716.1, RP11-848G14.5, GPC3, HNRNPA1, ZSCAN26, FNIP1, CPED1, PMS1, RP11-302I18.1, RPS12, QTMAN, ISL1, PCDH18, CEP95, PSRC1, TIAM2, RP11-543P15.1, IZUMO2, CEBPZ, DPY19L1P1, RPL23AP65, TUBB4AP1, SUPT20HL1, GPX8, NPIPB6,
ELL, KBTBD7, AC004692.5, DNLZ, ARHGAP19, ZNF582, VCAM1, RHOBTB3, SPDYE17, EFEMP2, MAN1C1, RPL24, SETBP1, MEIS1, RPL3P3, TCF7L1, TBPL2, LEAP2, CACHD1, PMS2P7, TMPRSS7, LRTM3, ATF4P4, NSG2, PTN,
LUM, MOSPD3, SCRN2, TZMP1, HTR1D, PCCA, RAD51AP1, FKBP14, SHOC1, FCGRT, GLI3, RFTN2, TMEM150B, OR6R2P, ATP8B3, STT3B, TMA16, ZNF790, CD70, RPS3AP43, IFFO1, COL5A1, MCC, CLCNKA, HSP90AA5P,
GS1-111G14.1, PPP2R5E, MSL1, RPL22L1, RPS25, SUPT7L, FBN3, RPL14P1, CLMP, CDK17, LY75, TIMP2, PSMC1P5, MXRA5, SLTM, ERCC6, RPL34P18, AKAP7, QSER1, NSUN6, TMEM119, RP5-1118D24.2, F2R, ZFP37, AC007906.1,
TAF11, SERF1B, C20orf144, BMP1, HMGB2, TCEAL9, CISH, BEAN1, MYOZ3, ITPRIPL1, RP11-686D22.7, METTL4, RPS3AP12, RP11-278C7.1, HOXA7, BBX, RPS3AP25, ZZZ3, SMARCE1, FSTL1, GPX7, EGR1, GTF2IP7, ZMYM5, MAP7D3
